Organism: Mus musculus
Source: miEAA, NPInter mature

microRNAs (52):
- mmu-miR-135a-5p
- mmu-miR-493-3p
- mmu-miR-3474
- mmu-miR-301b-3p
- mmu-miR-7a-5p
- mmu-miR-1b-5p
- mmu-miR-3470b
- mmu-miR-6240
- mmu-miR-1971
- mmu-miR-721
- mmu-miR-148a-3p
- mmu-miR-325-3p
- mmu-miR-679-5p
- mmu-miR-450b-3p
- mmu-miR-497b
- mmu-miR-92b-3p
- mmu-miR-124-3p
- mmu-miR-23b-3p
- mmu-miR-363-3p
- mmu-miR-432
- mmu-miR-875-3p
- mmu-miR-29b-3p
- mmu-miR-466g
- mmu-miR-302a-3p
- mmu-miR-375-3p
- mmu-miR-1960
- mmu-miR-301a-3p
- mmu-miR-140-3p
- mmu-miR-1981-5p
- mmu-miR-130a-3p
- mmu-miR-1942
- mmu-miR-6539
- mmu-miR-137-3p
- mmu-miR-1904
- mmu-miR-92a-3p
- mmu-miR-148b-3p
- mmu-miR-22-3p
- mmu-miR-26b-3p
- mmu-miR-32-5p
- mmu-miR-376c-3p
- mmu-miR-152-3p
- mmu-miR-873a-5p
- mmu-miR-128-3p
- mmu-miR-1931
- mmu-miR-872-3p
- mmu-miR-450a-2-3p
- mmu-miR-23a-3p
- mmu-miR-25-3p
- mmu-miR-367-3p
- mmu-miR-669g
- mmu-miR-544-3p
- mmu-miR-130b-3p

microRNA set: Klf4
